# PHF1 (PHD finger protein 1)

Organism: Homo sapiens
Source: ChEA3 tissue library, endocrine glands
Content: genes co-expressed with the factor in samples of this tissue

Co-expressed genes (300):
RING1 DTX3 FBXO44 SF1 FBRS DCST2 RXRB ZMIZ2 GNL1 DNAJB2 PBX2 MBD6 TMEM259 SH2B1 RALY RAB11B SRPRA CPSF7 SLC22A17 WDR6 ZBTB4 RUSF1 PPARD LTBP3 MOB2
SH3GLB2 AIP SSH3 TPCN1 MSL1 LRCH4 PRR14 OGFR ZNF865 CSNK1D CYTH2 CDK5RAP3 MIB2 SART1 ATXN7L3 ARFGAP1 NOXA1 ATN1 PHC1 AKAP17A DAP RHPN1 CNKSR1 GABBR1 GGT7
GTPBP6 TAF1C CRTC1 PRPF40B SLCO1C1 USF2 RARG TLE5 DVL1 NFKBIL1 HDAC5 SUPT5H HIP1R IZUMO4 GORASP1 SIGIRR SNRNP70 FCHSD1 XAB2 ABTB1 EML3 MAP3K11 AGAP3 RNF44 GPR108
FHIP1B HDAC7 NPIPA1 LENG8 CDK11B ZSCAN18 EIF3C ARAP3 RAB25 RGL2 PRKCSH HDAC1 TAF6L RPL9P29 IGSF8 INO80B KDM6B ZBTB22 TENT4A ABHD17A CAMSAP3 SGSM2 JUND GSDMD TRAPPC14
INO80E HNRNPUL2 NLRP1 TAMALIN ZNF76 PRKRIP1 PABPN1 VPS16 XXCOS-LUCA11.5 U2AF2 TPT1 RP4-798A17.5 LTBP4 TFE3 ARHGEF17 ABCA2 ODAD4 ABHD12 MED29 CLCN7 ZNF513 SIX5 NAB2 RECQL5 GPR143
RAB11FIP3 PRSS16 EPS8L1 ORMDL3 AC255361.1 RP11-478C6.6 PRPF6 RGL3 ABHD14B ZNF768 USP20 PILRB ACBD4 ARVCF BHLHE41 ELMO3 MAFK STAT6 SLC38A10 CCNL2 PER1 E4F1 SETD1B SPINT2 CCHCR1
NHERF2 MATCAP1 TEKTIP1 LRRC75B ITM2B DLG4 CBX7 AKAP8L SCRN2 CDC25B PIGQ EPCAM SRRM2 SDF4 PIGT PNPLA7 VSIG2 GBA2 DDAH2 UNK PRR12 DYNC2I2 ADGRL1 RETREG2 RSAD1
PATZ1 METRNL TDRP PLEKHO2 TSPOAP1 CYBA PER3 ANO7L1 PFDN6 MXD4 CLDN3 AP1M2 RBPMS RPL19 BDH2 AGPAT1 ENGASE PLVAP HNRNPA0 KLF5 TRIM26 ACIN1 ZNF580 SCG5 ZNF692
TNFSF13 PRKCZ KAT8 SAT1 KIFC2 GIT1 ZER1 EFEMP2 HNRNPH3 TPRG1L PPP2R5B MAT2A AC072052.7 RTN3 SSBP4 PPP1R12C TMEM125 FLOT1 ANXA9 PYGO2 FGFRL1 F8A1 VASN RIMKLB DCAF8
GMEB2 MTA1 INPPL1 MLLT6 UBALD2 CNTROB CBX4 TAPBPL PICK1 AC006449.1 AC006449.2 SPATA20 ANAPC2 DVL3 CLDN4 GNAS NKX2-1 VARS2 LSM14A MEF2D CCNO CNOT3 KLK4 CNNM4 VAMP1
CTDNEP1 PABPC1L UBALD1 AHSA2P TXNDC11 CRELD1 TNK1 PCGF2 GRINA ZNF204P PPP1R14C ERCC5 MOB3C CTBP2 TEF SPRYD3 LCN12 DDX5 DUOXA1 ECRG4 PARP10 PAN2 RPL6 RTEL1-TNFRSF6B RPL39P40
RP5-1187M17.10 FKBP8 PLXNB1 CLDN7 AKT1 HLA-E ENO2 HCG4B ARMCX2 FHIP2B CDC50B IDUA RHOT2 DUS1L EMC10 INPP5J S100A13 RHBDF1 BCAM IRF7 LSR SYS1 JUNB RNF146 KRTDAP
